Organism: Homo sapiens
Source: Gene Ontology annotations
Aspect: molecular function
Evidence codes: TAS traceable author statement

Genes annotated directly (1):
- FADS1: enables, TAS

GO term: omega-6 fatty acid desaturase activity
Catalysis of the introduction of an omega-6 double bond into the fatty acid hydrocarbon chain.
Identifier: GO:0045485
Parent terms: is a oxidoreductase activity, acting on paired donors, with incorporation or reduction of molecular oxygen
